microRNA set: MIR825
Organism: Arabidopsis thaliana
Source: miEAA, miRBase Family precursor

microRNAs (1):
ath-MIR825
